microRNA set: membrane insertase activity (GO:0032977)
Species: Homo sapiens
Database: miEAA, GO Annotations indirect mature

microRNAs (446):
hsa-let-7b-5p hsa-let-7e-5p hsa-miR-100-5p hsa-miR-106a-5p hsa-miR-106b-5p hsa-miR-1207-3p hsa-miR-122-5p hsa-miR-1224-3p hsa-miR-1227-3p hsa-miR-1228-3p hsa-miR-1234-3p hsa-miR-1236-3p hsa-miR-124-3p hsa-miR-1245b-3p hsa-miR-1248 hsa-miR-1249-5p hsa-miR-1253 hsa-miR-125b-5p hsa-miR-1260a hsa-miR-1260b hsa-miR-1262 hsa-miR-1273h-5p hsa-miR-1277-5p hsa-miR-1278 hsa-miR-128-3p
hsa-miR-1285-3p hsa-miR-1288-5p hsa-miR-1295b-3p hsa-miR-1304-3p hsa-miR-1304-5p hsa-miR-1307-3p hsa-miR-130a-3p hsa-miR-130a-5p hsa-miR-130b-3p hsa-miR-130b-5p hsa-miR-1343-3p hsa-miR-1343-5p hsa-miR-135b-5p hsa-miR-140-3p hsa-miR-142-3p hsa-miR-143-5p hsa-miR-1468-3p hsa-miR-149-3p hsa-miR-150-5p hsa-miR-16-5p hsa-miR-17-5p hsa-miR-1827 hsa-miR-185-5p hsa-miR-186-3p hsa-miR-186-5p
hsa-miR-188-3p hsa-miR-190a-3p hsa-miR-1910-3p hsa-miR-1913 hsa-miR-192-5p hsa-miR-193b-3p hsa-miR-194-3p hsa-miR-196a-3p hsa-miR-1972 hsa-miR-1976 hsa-miR-19a-3p hsa-miR-19b-3p hsa-miR-203a-3p hsa-miR-20a-5p hsa-miR-20b-5p hsa-miR-211-3p hsa-miR-2115-3p hsa-miR-214-5p hsa-miR-215-5p hsa-miR-216a-3p hsa-miR-216b-3p hsa-miR-217-5p hsa-miR-218-5p hsa-miR-2276-3p hsa-miR-2276-5p
hsa-miR-2355-5p hsa-miR-23a-3p hsa-miR-23b-3p hsa-miR-23c hsa-miR-24-3p hsa-miR-2467-3p hsa-miR-26b-5p hsa-miR-27a-3p hsa-miR-27b-3p hsa-miR-301a-3p hsa-miR-301b-3p hsa-miR-302a-3p hsa-miR-302b-3p hsa-miR-302c-3p hsa-miR-302d-3p hsa-miR-302e hsa-miR-3074-3p hsa-miR-30a-3p hsa-miR-30a-5p hsa-miR-30b-3p hsa-miR-30c-1-3p hsa-miR-30c-2-3p hsa-miR-30c-5p hsa-miR-30d-3p hsa-miR-30e-3p
hsa-miR-3119 hsa-miR-3120-5p hsa-miR-3122 hsa-miR-3127-3p hsa-miR-3130-3p hsa-miR-3135a hsa-miR-3135b hsa-miR-3150a-3p hsa-miR-3155a hsa-miR-3155b hsa-miR-3163 hsa-miR-3175 hsa-miR-3183 hsa-miR-3187-3p hsa-miR-3187-5p hsa-miR-3190-5p hsa-miR-3194-3p hsa-miR-3194-5p hsa-miR-323a-5p hsa-miR-324-3p hsa-miR-329-3p hsa-miR-335-3p hsa-miR-338-3p hsa-miR-342-3p hsa-miR-346
hsa-miR-361-3p hsa-miR-361-5p hsa-miR-3612 hsa-miR-3613-3p hsa-miR-3614-5p hsa-miR-362-3p hsa-miR-363-5p hsa-miR-3652 hsa-miR-3659 hsa-miR-3663-5p hsa-miR-3666 hsa-miR-3672 hsa-miR-3675-3p hsa-miR-3681-3p hsa-miR-3689a-3p hsa-miR-3689b-3p hsa-miR-3689c hsa-miR-369-3p hsa-miR-371a-5p hsa-miR-371b-5p hsa-miR-372-3p hsa-miR-372-5p hsa-miR-373-3p hsa-miR-373-5p hsa-miR-374a-5p
hsa-miR-374b-5p hsa-miR-375-3p hsa-miR-377-3p hsa-miR-377-5p hsa-miR-378a-5p hsa-miR-383-3p hsa-miR-3913-5p hsa-miR-3926 hsa-miR-3934-5p hsa-miR-3941 hsa-miR-3942-3p hsa-miR-3973 hsa-miR-410-3p hsa-miR-423-5p hsa-miR-425-3p hsa-miR-4252 hsa-miR-4255 hsa-miR-4257 hsa-miR-4269 hsa-miR-4279 hsa-miR-4282 hsa-miR-4284 hsa-miR-4288 hsa-miR-4290 hsa-miR-4294
hsa-miR-4295 hsa-miR-4310 hsa-miR-4313 hsa-miR-4423-5p hsa-miR-4430 hsa-miR-4432 hsa-miR-4433a-3p hsa-miR-4435 hsa-miR-450a-1-3p hsa-miR-450b-3p hsa-miR-4530 hsa-miR-4534 hsa-miR-4537 hsa-miR-454-3p hsa-miR-455-3p hsa-miR-4638-5p hsa-miR-4639-3p hsa-miR-4642 hsa-miR-4643 hsa-miR-4645-5p hsa-miR-4651 hsa-miR-4653-3p hsa-miR-4658 hsa-miR-466 hsa-miR-4662a-3p
hsa-miR-4667-3p hsa-miR-4668-3p hsa-miR-4671-3p hsa-miR-4673 hsa-miR-4684-5p hsa-miR-4701-3p hsa-miR-4701-5p hsa-miR-4710 hsa-miR-4716-5p hsa-miR-4722-3p hsa-miR-4723-3p hsa-miR-4728-5p hsa-miR-4731-5p hsa-miR-4738-3p hsa-miR-4743-3p hsa-miR-4755-3p hsa-miR-4761-5p hsa-miR-4768-5p hsa-miR-4778-5p hsa-miR-4781-3p hsa-miR-4789-3p hsa-miR-4789-5p hsa-miR-4793-3p hsa-miR-4797-5p hsa-miR-483-5p
hsa-miR-484 hsa-miR-491-5p hsa-miR-495-3p hsa-miR-5000-5p hsa-miR-5001-3p hsa-miR-5008-5p hsa-miR-500a-3p hsa-miR-5011-5p hsa-miR-504-3p hsa-miR-505-5p hsa-miR-507 hsa-miR-508-5p hsa-miR-5088-3p hsa-miR-5089-5p hsa-miR-5100 hsa-miR-512-3p hsa-miR-515-5p hsa-miR-516a-3p hsa-miR-516b-3p hsa-miR-5186 hsa-miR-5187-5p hsa-miR-5189-5p hsa-miR-5193 hsa-miR-5197-5p hsa-miR-519d-3p
hsa-miR-519d-5p hsa-miR-519e-5p hsa-miR-520a-3p hsa-miR-520b-3p hsa-miR-520c-3p hsa-miR-520d-3p hsa-miR-520e-3p hsa-miR-520g-3p hsa-miR-520h hsa-miR-526b-3p hsa-miR-532-3p hsa-miR-539-5p hsa-miR-541-3p hsa-miR-541-5p hsa-miR-542-3p hsa-miR-545-3p hsa-miR-548aj-5p hsa-miR-548av-5p hsa-miR-548aw hsa-miR-548c-3p hsa-miR-548e-5p hsa-miR-548f-5p hsa-miR-548g-5p hsa-miR-548k hsa-miR-548n
hsa-miR-548s hsa-miR-548u hsa-miR-548x-5p hsa-miR-557 hsa-miR-5582-5p hsa-miR-5586-3p hsa-miR-5587-5p hsa-miR-5589-5p hsa-miR-564 hsa-miR-5688 hsa-miR-5692a hsa-miR-5692b hsa-miR-5692c hsa-miR-5693 hsa-miR-5695 hsa-miR-5698 hsa-miR-574-5p hsa-miR-580-3p hsa-miR-580-5p hsa-miR-588 hsa-miR-590-3p hsa-miR-602 hsa-miR-603 hsa-miR-6073 hsa-miR-608
hsa-miR-6083 hsa-miR-6086 hsa-miR-6089 hsa-miR-612 hsa-miR-6131 hsa-miR-616-5p hsa-miR-619-5p hsa-miR-632 hsa-miR-635 hsa-miR-642a-3p hsa-miR-642a-5p hsa-miR-642b-3p hsa-miR-646 hsa-miR-6499-3p hsa-miR-650 hsa-miR-6500-3p hsa-miR-6501-5p hsa-miR-6506-5p hsa-miR-6510-3p hsa-miR-6511a-5p hsa-miR-6512-3p hsa-miR-6513-5p hsa-miR-6514-3p hsa-miR-6514-5p hsa-miR-6515-5p
hsa-miR-6516-5p hsa-miR-653-3p hsa-miR-654-3p hsa-miR-654-5p hsa-miR-660-3p hsa-miR-661 hsa-miR-668-3p hsa-miR-671-5p hsa-miR-6715b-5p hsa-miR-6720-5p hsa-miR-6721-5p hsa-miR-6722-5p hsa-miR-6727-3p hsa-miR-6728-5p hsa-miR-6732-5p hsa-miR-6736-5p hsa-miR-6741-3p hsa-miR-6742-3p hsa-miR-6745 hsa-miR-6746-5p hsa-miR-6747-3p hsa-miR-6752-5p hsa-miR-6756-3p hsa-miR-6756-5p hsa-miR-6757-3p
hsa-miR-6761-5p hsa-miR-6763-5p hsa-miR-6765-5p hsa-miR-6766-5p hsa-miR-6768-5p hsa-miR-6769b-3p hsa-miR-6769b-5p hsa-miR-6770-5p hsa-miR-6771-3p hsa-miR-6771-5p hsa-miR-6774-5p hsa-miR-6776-5p hsa-miR-6778-3p hsa-miR-6779-5p hsa-miR-6780a-5p hsa-miR-6783-3p hsa-miR-6785-5p hsa-miR-6788-5p hsa-miR-6790-5p hsa-miR-6791-3p hsa-miR-6794-3p hsa-miR-6796-3p hsa-miR-6797-5p hsa-miR-6799-5p hsa-miR-6800-3p
hsa-miR-6800-5p hsa-miR-6801-5p hsa-miR-6804-3p hsa-miR-6804-5p hsa-miR-6807-3p hsa-miR-6807-5p hsa-miR-6809-3p hsa-miR-6811-3p hsa-miR-6815-3p hsa-miR-6825-5p hsa-miR-6829-3p hsa-miR-6833-3p hsa-miR-6836-3p hsa-miR-6842-5p hsa-miR-6843-3p hsa-miR-6845-3p hsa-miR-6847-3p hsa-miR-6848-3p hsa-miR-6849-3p hsa-miR-6852-5p hsa-miR-6858-3p hsa-miR-6860 hsa-miR-6864-3p hsa-miR-6873-3p hsa-miR-6874-5p
hsa-miR-6880-5p hsa-miR-6883-5p hsa-miR-6884-3p hsa-miR-6888-3p hsa-miR-6890-3p hsa-miR-6892-3p hsa-miR-6895-5p hsa-miR-7106-5p hsa-miR-7107-5p hsa-miR-7109-3p hsa-miR-7110-5p hsa-miR-7157-5p hsa-miR-7160-5p hsa-miR-7161-5p hsa-miR-7162-5p hsa-miR-744-3p hsa-miR-759 hsa-miR-760 hsa-miR-766-3p hsa-miR-769-3p hsa-miR-7703 hsa-miR-7845-5p hsa-miR-7847-3p hsa-miR-7855-5p hsa-miR-7977
hsa-miR-8054 hsa-miR-8063 hsa-miR-8064 hsa-miR-8082 hsa-miR-8485 hsa-miR-873-3p hsa-miR-876-3p hsa-miR-877-3p hsa-miR-885-3p hsa-miR-887-5p hsa-miR-889-5p hsa-miR-891a-3p hsa-miR-892b hsa-miR-9-5p hsa-miR-92a-2-5p hsa-miR-92a-3p hsa-miR-93-3p hsa-miR-93-5p hsa-miR-939-3p hsa-miR-939-5p hsa-miR-98-5p
